G protein-coupled peptide receptor activity
Homo sapiens, Gene Ontology annotations

Combining with a peptide and transmitting the signal across the membrane by activating an associated G-protein; promotes the exchange of GDP for GTP on the alpha subunit of a heterotrimeric G-protein complex.

Identifier: GO:0008528
Synonyms: G protein coupled peptide receptor activity; G-protein coupled peptide receptor activity; peptide receptor activity, G protein coupled; peptide receptor activity, G-protein coupled
Parent terms: is a peptide receptor activity; is a G protein-coupled receptor activity
Child terms with annotated genes: angiotensin receptor activity (4); urotensin II receptor activity (2); nociceptin receptor activity (1); proteinase-activated receptor activity (5); bradykinin receptor activity (2); cholecystokinin receptor activity (2); endothelin receptor activity (3); glucagon receptor activity (3); melanocortin receptor activity (6); N-formyl peptide receptor activity (5); oxytocin receptor activity (1); vasopressin receptor activity (7); neuropeptide receptor activity (57); gastrin receptor activity (1); orexin receptor activity (2); G protein-coupled enkephalin receptor activity (1); dynorphin receptor activity (1); glucagon-like peptide 1 receptor activity (1); apelin receptor activity (1); calcitonin family receptor activity (6)
Aspect: molecular function
Evidence codes: IBA biological aspect of ancestor; IDA direct assay; IEA electronic annotation; IPI physical interaction; ISS sequence or structural similarity; NAS non-traceable author statement; TAS traceable author statement

Genes annotated directly (12):
- MC1R (melanocortin 1 receptor): enables, TAS PMID:18292087
- GPR37L1 (G protein-coupled receptor 37 like 1): enables, IDA (has input PSAP) PMID:23690594; IBA; IEA
- CRHR2 (corticotropin releasing hormone receptor 2): enables, IDA PMID:11329063; IBA
- APLNR (apelin receptor): enables, IDA PMID:35817871
- GPR171 (G protein-coupled receptor 171): enables, ISS; IEA
- NPR3 (natriuretic peptide receptor 3): enables, ISS
- NPR1 (natriuretic peptide receptor 1): enables, NAS PMID:12547834
- GRPR (gastrin releasing peptide receptor): enables, IDA PMID:1655761; TAS PMID:7838118; IEA
- CX3CR1 (C-X3-C motif chemokine receptor 1): enables, TAS PMID:24352739
- MLNR (motilin receptor): enables, IPI with MLN PMID:10381885; IBA
- S1PR2 (sphingosine-1-phosphate receptor 2): enables, IPI with TAFA5 PMID:29453251
- GPR37 (G protein-coupled receptor 37): enables, IDA (has input PSAP) PMID:23690594; IBA; IEA

Genes annotated directly: enables, IBA (16):
- VIPR2 (vasoactive intestinal peptide receptor 2)
- LTB4R (leukotriene B4 receptor)
- CRHR1 (corticotropin releasing hormone receptor 1)
- LTB4R2 (leukotriene B4 receptor 2)
- TSHR (thyroid stimulating hormone receptor)
- SCTR (secretin receptor)
- GHRHR (growth hormone releasing hormone receptor)
- ADCYAP1R1 (ADCYAP receptor type I)
- VIPR1 (vasoactive intestinal peptide receptor 1)
- PTH1R (parathyroid hormone 1 receptor)
- GIPR (gastric inhibitory polypeptide receptor)
- PTH2R (parathyroid hormone 2 receptor)
- RXFP2 (relaxin family peptide receptor 2)
- LHCGR (luteinizing hormone/choriogonadotropin receptor)
- FSHR (follicle stimulating hormone receptor)
- RXFP1 (relaxin family peptide receptor 1)

Genes annotated directly: enables, IEA (14):
AVPR1A, AVPR1B, BRS3, GLP1R, GPRC6A, KISS1R, MRGPRD, NMBR, OPRD1, OPRK1, OPRL1, OPRM1, TACR1, TACR3

Complexes and other annotated entities (3):
- Adrenomedullin receptor AM2 complex: enables, NAS PMID:21649645
- Chemerin-CMKLR1 receptor-ligand complex: enables, NAS PMID:39466725
- Chemerin-CMKLR2 receptor-ligand complex: enables, NAS PMID:39466725

Further genes annotated to more specific terms (82):
AGTR2, CYSLTR1, NPY5R, GPR84, MAS1, NPFFR2, FPR2, EDNRA, NPY6RP, NLRP6, EDNRB, NPBWR2, SORCS3, GPR32P1, F2R, CCKAR, NPBWR1, GPR143, MC4R, UTS2R, RAMP1, MC3R, NPY4R, SSTR4, INPP5K,
SORCS2, GPR83, NPY1R, PROKR1, HCRTR1, SSTR5, QRFPR, SSTR3, AGTRAP, PROKR2, GCGR, HCRTR2, NTSR2, GAL, SSTR2, RAMP3, TACR2, CYSLTR2, NMUR1, GALR3, CCKBR, CALCR, GPR139, AVPR2, GLP2R,
NPY4R2, F2RL1, GP1BA, BDKRB2, SORCS1, BDKRB1, NPY2R, GALR1, F2RL3, AGTR1, NPFFR1, FBXW7-AS1, NTSR1, PRLHR, FPR1, MC5R, NPSR1, CALCRL, GPR32, OXTR, CRCP, MCHR1, NMUR2, SSTR1, GALR2,
F2RL2, RXFP3, MC2R, FPR3, MCHR2, RAMP2, RXFP4
